Gene list: Ganglioside GD1a (d18:0/23:0)
Species: Homo sapiens
Database: Harmonizome dataset HMDB Metabolites of Enzymes
Link: http://www.hmdb.ca/metabolites/HMDB11786
Set type: metabolite
Association: protein-metabolite associations by manual literature curation
Measurement: association by literature curation

Genes (39):
- B3GALT5 (beta-1,3-galactosyltransferase 5)
- B3GNT5 (UDP-GlcNAc:betaGal beta-1,3-N-acetylglucosaminyltransferase 5)
- CD1A (CD1a molecule)
- CD1B (CD1b molecule)
- CD1C (CD1c molecule)
- CD1D (CD1d molecule)
- CD1E (CD1e molecule)
- CPTP (ceramide-1-phosphate transfer protein)
- GBA2 (glucosylceramidase beta 2)
- GBGT1 (globoside alpha-1,3-N-acetylgalactosaminyltransferase 1 (FORS blood group))
- GLTP (glycolipid transfer protein)
- GLTPD2 (glycolipid transfer protein domain containing 2)
- GM2A (ganglioside GM2 activator)
- GPAA1 (glycosylphosphatidylinositol anchor attachment 1)
- LBP (lipopolysaccharide binding protein)
- NPC2 (NPC intracellular cholesterol transporter 2)
- PIGA (phosphatidylinositol glycan anchor biosynthesis class A)
- PIGB (phosphatidylinositol glycan anchor biosynthesis class B)
- PIGC (phosphatidylinositol glycan anchor biosynthesis class C)
- PIGF (phosphatidylinositol glycan anchor biosynthesis class F)
- PIGG (phosphatidylinositol glycan anchor biosynthesis class G (EMM blood group))
- PIGH (phosphatidylinositol glycan anchor biosynthesis class H)
- PIGK (phosphatidylinositol glycan anchor biosynthesis class K)
- PIGL (phosphatidylinositol glycan anchor biosynthesis class L)
- PIGM (phosphatidylinositol glycan anchor biosynthesis class M)
- PIGN (phosphatidylinositol glycan anchor biosynthesis class N)
- PIGO (phosphatidylinositol glycan anchor biosynthesis class O)
- PIGP (phosphatidylinositol glycan anchor biosynthesis class P)
- PIGQ (phosphatidylinositol glycan anchor biosynthesis class Q)
- PIGS (phosphatidylinositol glycan anchor biosynthesis class S)
- PIGT (phosphatidylinositol glycan anchor biosynthesis class T)
- PIGU (phosphatidylinositol glycan anchor biosynthesis class U)
- PIGV (phosphatidylinositol glycan anchor biosynthesis class V)
- PIGW (phosphatidylinositol glycan anchor biosynthesis class W)
- PIGX (phosphatidylinositol glycan anchor biosynthesis class X)
- PIGY (phosphatidylinositol glycan anchor biosynthesis class Y)
- PIGZ (phosphatidylinositol glycan anchor biosynthesis class Z (Gwada blood group))
- PLEKHA8 (pleckstrin homology domain containing A8)
- PLEKHA8P1 (pleckstrin homology domain containing A8 pseudogene 1)
